grin2d
Homo sapiens, Harmonizome dataset GeneRIF Biological Term Annotations

glutamate receptor, ionotropic, N-methyl D-aspartate 2D. N-methyl-D-aspartate (NMDA) receptors are a class of ionotropic glutamate receptors. NMDA channel has been shown to be involved in long-term potentiation, an activity-dependent increase in the efficiency of synaptic transmission thought to underlie certain kinds of memory and learning. NMDA receptor channels are heteromers composed of the key receptor subunit NMDAR1 (GRIN1) and 1 or more of the 4 NMDAR2 subunits: NMDAR2A (GRIN2A), NMDAR2B (GRIN2B), NMDAR2C (GRIN2C), and NMDAR2D (GRIN2D). [provided by RefSeq, Mar 2010] (NCBI Entrez Gene Database, 2906)

Set type: biological term
Association: gene-biological term associations from literature-supported statements describing functions of genes
Measurement: association by literature curation

Genes (2):
GRIN1 GRIN2D
